Cocaine
Homo sapiens, Harmonizome dataset HMDB Metabolites of Enzymes

A tropane alkaloid obtained from leaves of the South American shrub Erythroxylon coca. (Chemical Entities of Biological Interest Ontology, CHEBI_27958)

Link: http://www.hmdb.ca/metabolites/HMDB15043
Set type: metabolite
Association: protein-metabolite associations by manual literature curation
Measurement: association by literature curation

Genes (17):
CES1 CES2 CHRM1 CHRM2 CYP2C8 CYP2C9 CYP2D6 CYP3A4 CYP3A5 CYP3A7 SCN10A SCN11A SCN5A SLC22A2 SLC6A2 SLC6A3 SLC6A4
